Organism: Homo sapiens
Source: ChEA3 tissue library, liver
Content: genes co-expressed with the factor in samples of this tissue

Co-expressed genes (300):
GTF2IRD2B SNX29P2 FAM221A CA5A UBAP1L SFXN2 PNPLA7 ZNF554 YWHAQP5 TMEM198B SLC6A16 SCAND2P ENOSF1 SLC35E3 SEC31B INPP5B GTF2IP20 GABPB2 RP11-231C14.4 VXN POLR2J3 ECHDC2 ZMAT1 CSAD NEIL1
ZNF788P CATSPER2 SPRYD4 PCBD2 PLIN5 IQCN ADHFE1 TRPV1 RP11-307A17.2 MYO15A PIGL DCDC1 STAG3L3 MYO18A NPIPB4 ZKSCAN1 TRIM66 AMY2B SHISA9 ZNF397 ABCA9 TRMT10B ZBTB25 ERMARD MLXIPL
PAN2 METTL21A CDK10 PILRB ZNF493 STAG3L5P AGAP9 NIBAN3 NANOG CCDC125 MUM1 TMEM192 SIRT5 RP5-966M1.6 ETFBKMT MRNIP SPDYE16 MPV17L SHLD2P1 CYP4F12 AVIL FAAH GSDMB LPAL2 REXO1L1P
ZC3H11D GYG2P1 LY6G5B C3P1 RRN3P1 ZNF791 GRB14 CEP43 NAIP KIR3DX1 PARP15 GFOD2 AC008810.1 AL135745.1 SLC9A4 CYP4F3 MATCAP1 PER2 CLMN GOLGA8N MGAT4C BPHL ACCS ACSM2A LRRC74B
ELMOD3 PKD1L2 ASTN2 ACBD7 ORC4 RPS6KA5 CFAP57 PHACTR4 AUTS2 ZNF862 IL27 TMEM143 PFKFB1 XPNPEP3 CHRNA4 TMEM212 HYKK ZSCAN30 ADAMTSL3 ABCC9 ZBTB8B ASPA ZNF280D ZNF793 SLC22A25
CCDC150 AR FSIP2 NPIPB15 ZNF385B RP11-384K6.6 RP11-153M7.3 AKR1B15 HEMK1 C4orf36 ACSM2B TBC1D8B TRIM52 GSTM2 PER3 ATG16L2 XKR9 ASPG TCTN1 D2HGDH TMEM116 AC073065.3 TSLIG3C USHBP1 AZGP1P1
KYNU CCDC122 ZNF789 PRICKLE4 UTS2B CYP2C8 ZNF562 CDH23 SPSB3 CYB5R5 LUC7L AC009060.1 IVD OPHN1 MRI1 NEDD4 CYP2A6 ANKRD24 ELOCP33 CTC-539A10.7 CYSLTR1 ZNF814 WDPCP DPH1 CTD-2521M24.4
TIAM1 PPM1K CHAD ARSD SHFL FAM47E HTN1 TMEM150C GPT SUOX BDH1 NIT2 NOS1 N4BP2L2 NPIPB5 AGAP6 DHRS1 STAG3L2 PAAF1 ZNF713 ANKRD20A19P EP400P1 HGFAC FTO MRPS17P1
ZNF383 GOLGA8J GSTA7P KPNA5 BBIP1 GTF2IP13 GCKR AL049794.1 TNS2 ABHD18 ASB3 LETMD1 UPB1 MIPOL1 KCNJ6 ZNF844 ATP10B ZNF440 FBXW11P1 CRIPAK SLC2A11 RP11-74M13.4 TCF23 ZNF506 CYP4A11
OLA1P3 CICP27 GSG1 GNRHR2 ZNF662 ATP9B OR7D2 GLYAT EYS FAHD2A GOLGA2P5 SLC25A34 TRIM73 CYP4F8 CFAP54 SLCO1A2 WDR31 FAM241A AGBL2 SMIM14 MST1L GCGR ACOX2 AHSA2P MT-CYB
AL136097.1 LRRC28 GSTZ1 RP11-132A1.6 PTGR2 MTARC2 LRTOMT NEK5 RSKR ODF2L ARK2C TSPAN10 LCN12 FRK FTCD NPFFR1 ARL17B COQ10A CYP4V2 ZNF26 ABI2 PRSS53 BHMT2 CTC-281F24.3 CLEC4M
POU5F1B F12 CAPN3 FBXO48 AC016712.1 AZGP1 ACOT11 COL28A1 GALR1 HOGA1 IDO2 ALOX12P2 PBLD CYP2C9 TTC31 MTATP6P1 ZNF716 NIT1 KLHL33 SAG UQCRHL RP11-586D19.1 CYP2D7 PIGP MLPH

Transcription factor: GTF2IRD2 (GTF2I repeat domain containing 2)
